MFSD5
Homo sapiens, miEAA, NPInter mature

microRNAs (3):
- hsa-miR-155-3p
- hsa-miR-152-3p
- hsa-miR-520f-3p
